Set: sat1
Species: Homo sapiens
Database: Harmonizome dataset GeneRIF Biological Term Annotations
Description: spermidine/spermine N1-acetyltransferase 1. The protein encoded by this gene belongs to the acetyltransferase family, and is a rate-limiting enzyme in the catabolic pathway of polyamine metabolism. It catalyzes the acetylation of spermidine and spermine, and is involved in the regulation of the intracellular concentration of polyamines and their transport out of cells. Defects in this gene are associated with keratosis follicularis spinulosa decalvans (KFSD). Alternatively spliced transcripts have been found for this gene.[provided by RefSeq, Sep 2009] (NCBI Entrez Gene Database, 6303)
Set type: biological term
Association: gene-biological term associations from literature-supported statements describing functions of genes
Measurement: association by literature curation

Genes (8):
SMS, SAT2, SLC3A2, SMOX, SLC26A1, B4GALNT1, SAT1, TBC1D25
